Organism: Escherichia coli K-12
Source: Gene Ontology annotations
Aspect: biological process
Evidence codes: IBA biological aspect of ancestor; IEA electronic annotation; IMP mutant phenotype

Genes annotated directly (4):
- dgoA (2-dehydro-3-deoxy-6-phosphogalactonate aldolase): acts upstream of or within, IMP PMID:211976; IMP PMID:30455279 | involved in, IBA; IEA
- dgoD: acts upstream of or within, IMP PMID:211976; IMP PMID:30455279 | involved in, IEA; IBA
- dgoK (2-dehydro-3-deoxygalactonokinase): acts upstream of or within, IMP PMID:211976; IMP PMID:30455279 | involved in, IEA
- dgoT: acts upstream of or within, IMP PMID:30455279

GO term: D-galactonate catabolic process
The chemical reactions and pathways resulting in the breakdown of D-galactonate, the anion of D-galactonic acid.
Identifier: GO:0034194
Synonyms: D-galactonate breakdown; D-galactonate catabolism; D-galactonate degradation
Parent terms: is a carbohydrate catabolic process; is a aldonic acid catabolic process
